Organism: Saccharomyces cerevisiae S288C
Source: Alliance of Genome Resources disease annotations
Evidence codes: IEA electronic annotation; IMP mutant phenotype; ISS sequence or structural similarity

Associated genes (3):
- COX3 (cytochrome c oxidase subunit 3): implicated via orthology, IEA based on MT-CO3 (Hsa)
- MRM2 (21S rRNA (uridine2791-2'-O) methyltransferase): implicated, IMP PMID:28973171; ISS based on MRM2 (Hsa) PMID:28973171
- tL(UAA)Q (tRNA-Leu): implicated, IMP PMID:12524521; IMP PMID:18065717; ISS based on MT-TL1 (Hsa) PMID:12524521; 1 more

Disease: MELAS syndrome
A mitochondrial encephalomyopathy that is characterized by mitochondrial myopathy, encephalopathy, lactic acidosis, and stroke-like episodes, has symptom myalgia, motor weakness, headaches, seizures, and stroke-like episodes with acute hemiparesis and severe headaches, and develops_from mutation in mitochondrial genes including MT-TL1, which encodes tRNA proteins.
Identifier: DOID:3687
Synonyms: JUVENILE MYOPATHY, ENCEPHALOPATHY, LACTIC ACIDOSIS AND STROKE; MELAS; mitochondrial encephalomyopathy, lactic acidosis, and stroke-like episodes; Mitochondrial Myopathy, Encephalopathy, Lactic Acidosis, And Stroke-Like Episodes; mitochondrial myopathy-encephalopathy-lactic acidosis-stroke; mitochondrial myopathy, lactic acidosis, stroke-like episode
Parent terms: is a brain small vessel disease; is a syndrome; is a mitochondrial encephalomyopathy; is a Metabolic Brain Diseases, Inborn
